# GOBP_REGULATION_OF_SYSTEMIC_ARTERIAL_BLOOD_PRESSURE_MEDIATED_BY_A_CHEMICAL_SIGNAL

Organism: Homo sapiens
Source: MSigDB 2026.2.Hs, GO biological process

regulation of systemic arterial blood pressure mediated by a chemical signal

Members (44):
ADRB2, F2R, EDN3, ACE2, EDN2, PRCP, ATP6AP2, PCSK5, SERPINF2, EDNRB, CYBA, ANPEP, OR51E2, ADRB3, CPA3, CORIN, SLC2A5, CYP11B2, TPM1, AGTR1, CTSZ, NOS3, AGTR2, HSD11B2, MRGPRD,
TACR1, PIEZO2, ECE1, CMA1, CTSG, AGT, MME, RASL10B, SOD2, REN, ADRA1A, ACE, EDN1, ENPEP, PDE1C, F2RL1, PREP, CARTPT, ADRB1

Exact source: GO:0003044
